PBMC-L3-Intermediate B Cell, Kappa Light Chain
Homo sapiens, Enrichr library Azimuth 2023

Set type: marker genes of a cell type
Resource: https://azimuth.hubmapconsortium.org/

Genes (9):
BANK1, CD24, FCRL2, IGHD, IGHM, IGKC, MARCKS, SAILR, TNFRSF13B
